microRNA set: neutrophil-mediated killing of fungus (GO:0070947)
Species: Mus musculus
Database: miEAA, GO Annotations indirect mature

microRNAs (1):
mmu-miR-448-3p
